Kinase: DYRK3 (dual specificity tyrosine phosphorylation regulated kinase 3)
Species: Homo sapiens
Database: KEA3, PhosD.All library
Content: substrates predicted by PhosD

Predicted substrates (93):
- SRPK1 (SRSF protein kinase 1)
- POT1 (protection of telomeres 1)
- JUN (Jun proto-oncogene, AP-1 transcription factor subunit)
- RIF1 (replication timing regulatory factor 1)
- CRK (CRK proto-oncogene, adaptor protein)
- TFAP4 (transcription factor AP-4)
- FOSL1 (FOS like 1, AP-1 transcription factor subunit)
- PDX1 (pancreatic and duodenal homeobox 1)
- GSK3B (glycogen synthase kinase 3 beta)
- MNT (MAX network transcriptional repressor)
- AURKB (aurora kinase B)
- SMARCA5 (SNF2 related chromatin remodeling ATPase 5)
- U2SURP (U2 snRNP associated SURP domain containing)
- TSSK4 (testis specific serine kinase 4)
- CAMK2A (calcium/calmodulin dependent protein kinase II alpha)
- CDK2 (cyclin dependent kinase 2)
- RPS6KA2 (ribosomal protein S6 kinase A2)
- LIMS1 (LIM zinc finger domain containing 1)
- RPA1 (replication protein A1)
- CREB1 (cAMP responsive element binding protein 1)
- FHL1 (four and a half LIM domains 1)
- MAPKAPK2 (MAPK activated protein kinase 2)
- XPO1 (exportin 1)
- DYRK3 (dual specificity tyrosine phosphorylation regulated kinase 3)
- GSK3A (glycogen synthase kinase 3 alpha)
- DYRK1A (dual specificity tyrosine phosphorylation regulated kinase 1A)
- MYOD1 (myogenic differentiation 1)
- JAK1 (Janus kinase 1)
- MLXIP (MLX interacting protein)
- GPKOW (G-patch domain and KOW motifs)
- FHL5 (four and a half LIM domains 5)
- ATF1 (activating transcription factor 1)
- SGK1 (serum/glucocorticoid regulated kinase 1)
- RPS6KA1 (ribosomal protein S6 kinase A1)
- PACSIN3 (protein kinase C and casein kinase substrate in neurons 3)
- GRB2 (growth factor receptor bound protein 2)
- SYK (spleen associated tyrosine kinase)
- SREBF2 (sterol regulatory element binding transcription factor 2)
- CSNK2A1 (casein kinase 2 alpha 1)
- PACSIN2 (protein kinase C and casein kinase substrate in neurons 2)
- MYF6 (myogenic factor 6)
- MAPK14 (mitogen-activated protein kinase 14)
- AP2B1 (adaptor related protein complex 2 subunit beta 1)
- MXD1 (MAX dimerization protein 1)
- RBFOX1 (RNA binding fox-1 homolog 1)
- MCM2 (minichromosome maintenance complex component 2)
- POGZ (pogo transposable element derived with ZNF domain)
- MLXIPL (MLX interacting protein like)
- HIPK3 (homeodomain interacting protein kinase 3)
- MLX (MAX dimerization protein MLX)
- AKT1 (AKT serine/threonine kinase 1)
- RPA2 (replication protein A2)
- TERF2IP (TERF2 interacting protein)
- ABL1 (ABL proto-oncogene 1, non-receptor tyrosine kinase)
- SF3B1 (splicing factor 3b subunit 1)
- PHC1 (polyhomeotic homolog 1)
- PASK (PAS domain containing serine/threonine kinase)
- NCOR1 (nuclear receptor corepressor 1)
- ATR (ATR checkpoint kinase)
- DBNL (drebrin like)
- PRKACA (protein kinase cAMP-activated catalytic subunit alpha)
- RPA4 (replication protein A4)
- PRKG1 (protein kinase cGMP-dependent 1)
- MYOG (myogenin)
- LYN (LYN proto-oncogene, Src family tyrosine kinase)
- SUGP1 (SURP and G-patch domain containing 1)
- MXD4 (MAX dimerization protein 4)
- TERF1 (telomeric repeat binding factor 1)
- MEIS1 (Meis homeobox 1)
- RPS6KA3 (ribosomal protein S6 kinase A3)
- MYC (MYC proto-oncogene, bHLH transcription factor)
- ATM (ATM serine/threonine kinase)
- FGR (FGR proto-oncogene, Src family tyrosine kinase)
- EPS8L1 (EPS8 signaling adaptor L1)
- PRKDC (protein kinase, DNA-activated, catalytic subunit)
- EPAS1 (endothelial PAS domain protein 1)
- U2AF2 (U2 small nuclear RNA auxiliary factor 2)
- POU2F1 (POU class 2 homeobox 1)
- ELAVL1 (ELAV like RNA binding protein 1)
- FHL2 (four and a half LIM domains 2)
- FHL3 (four and a half LIM domains 3)
- SMARCC2 (SWI/SNF related BAF chromatin remodeling complex subunit C2)
- GRHL3 (grainyhead like transcription factor 3)
- ILK (integrin linked kinase)
- RPS6KA5 (ribosomal protein S6 kinase A5)
- CEBPB (CCAAT enhancer binding protein beta)
- MAP4K1 (mitogen-activated protein kinase kinase kinase kinase 1)
- PHC2 (polyhomeotic homolog 2)
- RPS6KA4 (ribosomal protein S6 kinase A4)
- ATF6 (activating transcription factor 6)
- HNF1B (HNF1 homeobox B)
- CREM (cAMP responsive element modulator)
- ZHX1 (zinc fingers and homeoboxes 1)
